# M-chlorophenylpiperazine

Organism: Homo sapiens
Source: Probes & Drugs

Targets (39):
- HRH1 (histamine receptor H1): biochemical pActivity 6.35
- ADRA1B (adrenoceptor alpha 1B): biochemical pActivity 6.63
- TP53 (tumor protein p53): biochemical pActivity 4.9
- CYP2C19 (cytochrome P450 family 2 subfamily C member 19): biochemical pActivity 4.6
- CYP2D6 (cytochrome P450 family 2 subfamily D member 6 (gene/pseudogene)): biochemical pActivity 5.0
- ADRA2A (adrenoceptor alpha 2A): biochemical pActivity 6.6
- CHRM1 (cholinergic receptor muscarinic 1): biochemical pActivity 4.75
- SLC6A4 (solute carrier family 6 member 4): biochemical pActivity 6.57
- CHRM2 (cholinergic receptor muscarinic 2): biochemical pActivity 5.33
- SLC22A1 (solute carrier family 22 member 1): biochemical pActivity 5.54
- HTR3E (5-hydroxytryptamine receptor 3E): cellular pActivity 7.21
- HTR2A (5-hydroxytryptamine receptor 2A): agonist, partial agonist; biochemical pActivity 7.15; cellular pActivity 7.16
- HTR1B (5-hydroxytryptamine receptor 1B): biochemical pActivity 6.67
- HTR3D (5-hydroxytryptamine receptor 3D): cellular pActivity 7.21
- ADRB2 (adrenoceptor beta 2): biochemical pActivity 5.6
- HTR3C (5-hydroxytryptamine receptor 3C): cellular pActivity 7.21
- SLC6A2 (solute carrier family 6 member 2): biochemical pActivity 5.54
- HTR5A (5-hydroxytryptamine receptor 5A): biochemical pActivity 5.06
- HTR1A (5-hydroxytryptamine receptor 1A): biochemical pActivity 7.19
- HTR2B (5-hydroxytryptamine receptor 2B): agonist, partial agonist; biochemical pActivity 7.95; cellular pActivity 7.4
- HTR2C (5-hydroxytryptamine receptor 2C): agonist, partial agonist; biochemical pActivity 7.5; cellular pActivity 7.82
- THRB (thyroid hormone receptor beta): biochemical pActivity 4.8
- CYP1A2 (cytochrome P450 family 1 subfamily A member 2): biochemical pActivity 4.8
- HTR7 (5-hydroxytryptamine receptor 7): agonist; biochemical pActivity 6.65; cellular pActivity 6.45
- ADRA1A (adrenoceptor alpha 1A): biochemical pActivity 6.63
- HTR6 (5-hydroxytryptamine receptor 6): agonist; biochemical pActivity 5.7
- ADRA1D (adrenoceptor alpha 1D): biochemical pActivity 6.63
- HTR1E (5-hydroxytryptamine receptor 1E): agonist, partial agonist; biochemical pActivity 5.4
- HTR1D (5-hydroxytryptamine receptor 1D): antagonist; biochemical pActivity 6.7
- HTR3B (5-hydroxytryptamine receptor 3B): cellular pActivity 7.21
- ADRB1 (adrenoceptor beta 1): biochemical pActivity 5.7
- HTR3A (5-hydroxytryptamine receptor 3A): biochemical pActivity 7.35
- AMPC: biochemical pActivity 5.75
- SIGMAR1 (sigma receptor chaperone 1): biochemical pActivity 5.21
- DRD1 (dopamine receptor D1): biochemical pActivity 5.15
- HTR1F (5-hydroxytryptamine receptor 1F): biochemical pActivity 7.6
- CYP3A4 (cytochrome P450 family 3 subfamily A member 4): biochemical pActivity 7.4
- HTT (huntingtin): biochemical pActivity 4.45
- CYP2C9 (cytochrome P450 family 2 subfamily C member 9): biochemical pActivity 5.0
